GO term: dimethylargininase activity
Species: Homo sapiens
Database: Gene Ontology annotations
Description: Catalysis of the reaction: N(G),N(G)-dimethyl-L-arginine + H2O = dimethylamine + L-citrulline.
Identifier: GO:0016403
Parent terms: is a hydrolase activity, acting on carbon-nitrogen (but not peptide) bonds, in linear amidines
Aspect: molecular function
Evidence codes: EXP inferred from experiment; IBA biological aspect of ancestor; IDA direct assay; IEA electronic annotation; IGI genetic interaction; IKR key residues; IMP mutant phenotype; TAS traceable author statement

Genes annotated directly (1):
- DDAH1 (dimethylarginine dimethylaminohydrolase 1): enables, EXP PMID:18171027; IDA PMID:19663506; EXP PMID:21493890; IDA PMID:37296100; 4 more

Shown not to apply (1):
- DDAH2 (DDAH family member 2, ADMA-independent): enables, IDA PMID:21493890; IDA PMID:37296100; IGI with DDAH1 PMID:37296100; IKR PMID:37296100; 1 more
